Organism: Homo sapiens
Source: Human Phenotype Ontology gene annotations

Genes with this phenotype in their diseases (1):
- AEBP1 (AE binding protein 1): Ehlers-Danlos syndrome, classic-like, 2 (OMIM:618000, 2/2)

Phenotype: Decreased dermal collagen
Abnormally reduced amount of collagen fibers in the dermis.
Identifier: HP:0034943
Parent terms: is a Abnormal cutaneous collagen fibril morphology
